Gene list: positive regulation of establishment of protein localization to plasma membrane
Species: Homo sapiens
Database: Harmonizome dataset GO Biological Process Annotations
Description: Any process that increases the frequency, rate or extent of the directed movement of a protein to a specific location in the plasma membrane. (Gene Ontology, GO_0090004)
Link: http://amigo.geneontology.org/amigo/term/GO:0090004
Set type: biological process
Association: gene-biological process associations from curated gene annotations
Measurement: association by literature curation

Genes (25):
ACSL3 AKT1 ARF6 ARHGEF16 CIB1 CLIP3 CNST DLG1 DPP10 EPHA2 GPER1 ITGA3 ITGB1 KIF5B NKD2 PDPK1 PIK3R1 PRKCI RAMP3 RANGRF RER1 RHOG SORBS1 STX4 WNK3
